TRPM7
Homo sapiens, miEAA, NPInter mature

microRNAs (73):
hsa-miR-100-3p hsa-miR-101-3p hsa-miR-1202 hsa-miR-1231 hsa-miR-1233-3p hsa-miR-1252-5p hsa-miR-1263 hsa-miR-1276 hsa-miR-1283 hsa-miR-1284 hsa-miR-129-1-3p hsa-miR-129-2-3p hsa-miR-1323 hsa-miR-135a-3p hsa-miR-136-3p hsa-miR-141-3p hsa-miR-16-2-3p hsa-miR-186-3p hsa-miR-1911-3p hsa-miR-195-3p hsa-miR-200a-5p hsa-miR-200b-3p hsa-miR-200c-3p hsa-miR-21-3p hsa-miR-216b-5p
hsa-miR-22-3p hsa-miR-300 hsa-miR-302b-3p hsa-miR-302d-3p hsa-miR-3133 hsa-miR-3148 hsa-miR-3163 hsa-miR-337-3p hsa-miR-340-3p hsa-miR-374c-5p hsa-miR-381-3p hsa-miR-424-3p hsa-miR-4261 hsa-miR-4267 hsa-miR-4275 hsa-miR-4282 hsa-miR-4287 hsa-miR-429 hsa-miR-4297 hsa-miR-452-3p hsa-miR-4676-3p hsa-miR-494-3p hsa-miR-502-3p hsa-miR-513a-3p hsa-miR-520d-3p
hsa-miR-524-3p hsa-miR-548a-5p hsa-miR-548b-3p hsa-miR-548c-3p hsa-miR-548d-3p hsa-miR-548i hsa-miR-548j-5p hsa-miR-548o-3p hsa-miR-548w hsa-miR-556-3p hsa-miR-561-3p hsa-miR-569 hsa-miR-590-3p hsa-miR-624-3p hsa-miR-629-3p hsa-miR-633 hsa-miR-655-3p hsa-miR-665 hsa-miR-767-3p hsa-miR-769-3p hsa-miR-892c-3p hsa-miR-9-3p hsa-miR-944
